# GOBP_REGULATION_OF_BONE_REMODELING

Organism: Homo sapiens
Source: MSigDB 2026.2.Hs, GO biological process

regulation of bone remodeling

Members (46):
ADAM8, ARAP1, BGLAP, CALCA, CARTPT, CD38, CSF1R, CSK, DCSTAMP, DEF8, DLK1, DUSP18, GPR137, GPR137B, GREM1, IL6, INPP5D, ITGB1, ITGB3, KISS1, KISS1R, LEP, LEPR, MC4R, MDK,
NF1, P2RX7, PDK4, PLEKHM1, PRKCA, RUFY4, S1PR1, SFRP1, SIGLEC15, SLC4A2, SPP1, SRC, SUCO, SYK, SYT7, TMEM119, TMEM64, TNFAIP3, TNFRSF11A, TNFSF11, UBASH3B

Exact source: GO:0046850
